Phenotype: Sloping forehead
Species: Homo sapiens
Database: Human Phenotype Ontology gene annotations
Description: Inclination of the anterior surface of the forehead from the vertical more than two standard deviations above the mean (objective); or apparently excessive posterior sloping of the forehead in a lateral view.
Identifier: HP:0000340
Synonyms: Inclined forehead; Posteriorly sloping forehead; Receding forehead
Parent terms: is a Abnormal forehead morphology

Genes with this phenotype in their diseases (201):
- INTS11: neurodevelopmental disorder with motor and language delay, ocular defects, and brain abnormalities (OMIM:620428, 1/1)
- ARX: Early infantile developmental and epileptic encephalopathy (ORPHA:1934, very rare)
- LGI1: Early infantile developmental and epileptic encephalopathy (ORPHA:1934, very rare)
- NUP37: Autosomal recessive primary microcephaly (ORPHA:2512, very frequent)
- JKAMP: neurodevelopmental disorder with seizures and impaired intellectual and language development (OMIM:621533, 1/1)
- PHF8: intellectual developmental disorder, X-linked, syndromic, Siderius type (OMIM:300263)
- EXOC2: neurodevelopmental disorder with dysmorphic facies and cerebellar hypoplasia (OMIM:619306, 2/3)
- VPS33B (VPS33B late endosome and lysosome associated): arthrogryposis, renal dysfunction, and cholestasis 1 (OMIM:208085)
- LTBP4: cutis laxa with severe pulmonary, gastrointestinal and urinary anomalies (OMIM:613177, 1/4)
- TSEN34: Pontocerebellar hypoplasia type 2 (ORPHA:2524, frequent)
- SASS6: Autosomal recessive primary microcephaly (ORPHA:2512, very frequent)
- ADAT3: Intellectual disability-strabismus syndrome (ORPHA:363528, occasional)
- PAH: Maternal phenylketonuria syndrome (ORPHA:2209, very rare)
- CCDC88A: PEHO-like syndrome (OMIM:617507)
- RTTN: Microcephalic cortical malformations-short stature due to RTTN deficiency (ORPHA:468631, frequent)
- CNOT1: Pancreatic agenesis-holoprosencephaly syndrome (ORPHA:556955, occasional)
- TRIP13: Mosaic variegated aneuploidy syndrome (ORPHA:1052, occasional)
- CEP135: microcephaly 8, primary, autosomal recessive (OMIM:614673, 2/2); Autosomal recessive primary microcephaly (ORPHA:2512, very frequent)
- PALB2: Fanconi anemia (ORPHA:84, occasional)
- TUBGCP6: Autosomal recessive chorioretinopathy-microcephaly syndrome (ORPHA:2518, frequent); microcephaly and chorioretinopathy 1 (OMIM:251270)
- PSAT1: Phosphoserine aminotransferase deficiency, infantile/juvenile form (ORPHA:284417, occasional); Neu-Laxova syndrome 2 (OMIM:616038, 11/11)
- DMXL2: Early infantile developmental and epileptic encephalopathy (ORPHA:1934, very rare)
- SARS1: Autosomal recessive primary microcephaly (ORPHA:2512, very frequent)
- IL11RA: craniosynostosis and dental anomalies (OMIM:614188, 2/7)
- UGGT1: Congenital disorder of glycosylation, type IICC (OMIM:621381, 1/1)
- TSEN54: Pontocerebellar hypoplasia type 4 (ORPHA:166063, occasional); Pontocerebellar hypoplasia type 2 (ORPHA:2524, frequent)
- TXNDC15: Meckel syndrome (ORPHA:564, frequent)
- ATR (ATR checkpoint kinase): Seckel syndrome 1 (OMIM:210600)
- TAF13: Autosomal recessive primary microcephaly (ORPHA:2512, very frequent)
- COASY (Coenzyme A synthase): pontocerebellar hypoplasia, type 12 (OMIM:618266, 1/1)
- COG4: COG4-CDG (ORPHA:263501, frequent)
- NCAPD3: Autosomal recessive primary microcephaly (ORPHA:2512, very frequent)
- WLS: Zaki syndrome (OMIM:619648, 3/8)
- EMG1: Bowen-Conradi syndrome (ORPHA:1270, very frequent)
- TSEN15: Pontocerebellar hypoplasia type 2 (ORPHA:2524, frequent)
- TUBGCP4: Autosomal recessive chorioretinopathy-microcephaly syndrome (ORPHA:2518, frequent)
- WDR62: microcephaly 2, primary, autosomal recessive, with or without cortical malformations (OMIM:604317, 29/29); Autosomal recessive primary microcephaly (ORPHA:2512, very frequent)
- RFWD3: Fanconi anemia (ORPHA:84, occasional)
- FANCE: Fanconi anemia (ORPHA:84, occasional)
- MKS1: Meckel syndrome (ORPHA:564, frequent); Meckel syndrome, type 1 (OMIM:249000)
- KAT6B (lysine acetyltransferase 6B): Blepharophimosis-intellectual disability syndrome, SBBYS type (ORPHA:3047, very frequent)
- KIF14: lethal fetal cerebrorenogenitourinary agenesis/hypoplasia syndrome (OMIM:616258, 1/2); microcephaly 20, primary, autosomal recessive (OMIM:617914); Autosomal recessive primary microcephaly (ORPHA:2512, very frequent)
- MCM7: Autosomal recessive primary microcephaly (ORPHA:2512, very frequent)
- STAMBP: microcephaly-capillary malformation syndrome (OMIM:614261)
- GRM7: Early infantile developmental and epileptic encephalopathy (ORPHA:1934, very rare)
- KIFBP (kinesin family binding protein): Goldberg-Shprintzen megacolon syndrome (ORPHA:66629, occasional)
- PTPMT1 (protein tyrosine phosphatase mitochondrial 1): neurodevelopmental disorder with ataxia and brain abnormalities (OMIM:621199, 1/6)
- TRAPPC14: Autosomal recessive primary microcephaly (ORPHA:2512, very frequent)
- RPGRIP1: Meckel syndrome (ORPHA:564, frequent)
- BRCA2: Fanconi anemia (ORPHA:84, occasional)
- PHC1: Autosomal recessive primary microcephaly (ORPHA:2512, very frequent)
- VARS1: neurodevelopmental disorder with microcephaly, seizures, and cortical atrophy (OMIM:617802, 1/2)
- OSGEP: Galloway-Mowat syndrome 3 (OMIM:617729)
- TMEM67: Meckel syndrome (ORPHA:564, frequent)
- CDK6: microcephaly 12, primary, autosomal recessive (OMIM:616080, 10/10); Autosomal recessive primary microcephaly (ORPHA:2512, very frequent)
- SMPD4: neurodevelopmental disorder with microcephaly, arthrogryposis, and structural brain anomalies (OMIM:618622, 4/21)
- TCTN3: Meckel syndrome (ORPHA:564, frequent)
- CASK: Early infantile developmental and epileptic encephalopathy (ORPHA:1934, very rare)
- NHEJ1: Cernunnos-XLF deficiency (ORPHA:169079, very frequent)
- RRP7A: microcephaly 28, primary, autosomal recessive (OMIM:619453, 1/1)
- XPO1: 2p15p16.1 microdeletion syndrome (ORPHA:261349, frequent)
- TRAPPC10: Autosomal recessive primary microcephaly (ORPHA:2512, very frequent)
- ASPM (assembly factor for spindle microtubules): microcephaly 5, primary, autosomal recessive (OMIM:608716, 6/6); Autosomal recessive primary microcephaly (ORPHA:2512, very frequent)
- OCLN: pseudo-TORCH syndrome 1 (OMIM:251290)
- SLX4: Fanconi anemia (ORPHA:84, occasional)
- ANKLE2: microcephaly 16, primary, autosomal recessive (OMIM:616681, 2/2); Autosomal recessive primary microcephaly (ORPHA:2512, very frequent)
- CTSD: neuronal ceroid lipofuscinosis 10 (OMIM:610127, 1/4)
- RBM10: TARP syndrome (ORPHA:2886, frequent)
- NDE1: Lissencephaly syndrome, Norman-Roberts type (ORPHA:89844, frequent); NDE1-related microhydranencephaly (OMIM:605013)
- FKTN: muscular dystrophy-dystroglycanopathy (congenital with brain and eye anomalies), type A1 (OMIM:236670, 1/2)
- CEP57: Mosaic variegated aneuploidy syndrome (ORPHA:1052, occasional)
- CRELD1: Jeffries-Lakhani neurodevelopmental syndrome (OMIM:620771, 1/18)
- ZNF335: microcephalic primordial dwarfism due to ZNF335 deficiency (OMIM:615095)
- PUM1: neurodevelopmental disorder with motor abnormalities, seizures, and facial dysmorphism (OMIM:620719, 2/5)
- UGP2: developmental and epileptic encephalopathy, 83 (OMIM:618744, 2/13)
- TMEM216: Meckel syndrome (ORPHA:564, frequent)
- MAD2L2: Fanconi anemia (ORPHA:84, occasional)
- TBCK (TBC1 domain containing kinase): hypotonia, infantile, with psychomotor retardation and characteristic facies 3 (OMIM:616900, 2/15); TBCK-related encephalopathy-severe hypotonia-craniofacial dysmorphism syndrome (ORPHA:488632, occasional)
- MGP: Keutel syndrome (ORPHA:85202, frequent)
- STIL: microcephaly 7, primary, autosomal recessive (OMIM:612703, 3/3); Autosomal recessive primary microcephaly (ORPHA:2512, very frequent)
- TBCB: neurodevelopmental disorder with behavioral abnormalities and childhood-onset spastic paraplegia (OMIM:621382, 1/8)
- CDK5RAP2: microcephaly 3, primary, autosomal recessive (OMIM:604804, 1/1); Autosomal recessive primary microcephaly (ORPHA:2512, very frequent)
- FANCD2 (FA complementation group D2): Fanconi anemia (ORPHA:84, occasional)
- RELN: Lissencephaly syndrome, Norman-Roberts type (ORPHA:89844, frequent); Norman-Roberts syndrome (OMIM:257320)
- TRIP12: Clark-Baraitser syndrome (OMIM:617752, 1/9)
- TMEM107: Meckel syndrome (ORPHA:564, frequent)
- PCDHGC4: neurodevelopmental disorder with poor growth and skeletal anomalies (OMIM:619880, 1/19)
- CAMK2B: intellectual developmental disorder, autosomal dominant 54 (OMIM:617799, 1/10)
- BUB1B: Mosaic variegated aneuploidy syndrome (ORPHA:1052, occasional)
- RNU4ATAC: microcephalic osteodysplastic primordial dwarfism type I (OMIM:210710, 2/10); Lowry-Wood syndrome (OMIM:226960, 3/3); Microcephalic osteodysplastic primordial dwarfism types I and III (ORPHA:2636, frequent)
- ERCC6: cerebrooculofacioskeletal syndrome 1 (OMIM:214150)
- XRCC4: short stature, microcephaly, and endocrine dysfunction (OMIM:616541)
- B9D1 (B9 domain containing 1): Meckel syndrome (ORPHA:564, frequent)
- FKBP14: Ehlers-Danlos syndrome, kyphoscoliotic type, 2 (OMIM:614557, 1/1)
- SCN1B: Early infantile developmental and epileptic encephalopathy (ORPHA:1934, very rare)
- LARGE1: muscular dystrophy-dystroglycanopathy (congenital with brain and eye anomalies), type A1 (OMIM:236670, 1/2)
- CDKL5: Early infantile developmental and epileptic encephalopathy (ORPHA:1934, very rare)
- METTL5: Autosomal recessive primary microcephaly (ORPHA:2512, very frequent)
- BRCA1: Fanconi anemia (ORPHA:84, occasional)
- CC2D2A: Meckel syndrome (ORPHA:564, frequent)
- GRIN1: Early infantile developmental and epileptic encephalopathy (ORPHA:1934, very rare)
- EIF2S3: MEHMO syndrome (ORPHA:85282, very frequent)
- RBBP8: Jawad syndrome (OMIM:251255, 7/7)
- CEP295: Seckel syndrome 11 (OMIM:620767, 2/4)
- KIF7: Acrocallosal syndrome (ORPHA:36, frequent)
- CEP290: Meckel syndrome (ORPHA:564, frequent)
- DDX11: Warsaw breakage syndrome (OMIM:613398, 1/1)
- SLC25A22: Early infantile developmental and epileptic encephalopathy (ORPHA:1934, very rare)
- ZNF526: Dentici-Novelli neurodevelopmental syndrome (OMIM:619877, 4/5)
- KATNB1: lissencephaly 6 with microcephaly (OMIM:616212, 1/5); Lissencephaly syndrome, Norman-Roberts type (ORPHA:89844, frequent)
- NCAPH: microcephaly 23, primary, autosomal recessive (OMIM:617985, 1/1)
- NUP107: Galloway-Mowat syndrome 7 (OMIM:618348, 5/5); nephrotic syndrome, type 11 (OMIM:616730)
- GNAO1: Early infantile developmental and epileptic encephalopathy (ORPHA:1934, very rare)
- RAD51: Fanconi anemia (ORPHA:84, occasional)
- RUNX2: Cleidocranial dysplasia (ORPHA:1452, very frequent)
- CSPP1: Meckel syndrome (ORPHA:564, frequent)
- FANCA: Fanconi anemia (ORPHA:84, occasional)
- CIT: microcephaly 17, primary, autosomal recessive (OMIM:617090, 5/7); Autosomal recessive primary microcephaly (ORPHA:2512, very frequent)
- PTH1R: metaphyseal chondrodysplasia, Jansen type (OMIM:156400, 5/6)
- PDCD6IP (programmed cell death 6 interacting protein): Autosomal recessive primary microcephaly (ORPHA:2512, very frequent)
- FAAP100: Fanconi anemia (ORPHA:84, occasional)
- WDR73: Galloway-Mowat syndrome 1 (OMIM:251300)
- PYCR2 (pyrroline-5-carboxylate reductase 2): Autosomal recessive primary microcephaly (ORPHA:2512, very frequent)
- XRCC2: Fanconi anemia (ORPHA:84, occasional)
- VIPAS39: arthrogryposis, renal dysfunction, and cholestasis 2 (OMIM:613404)
- C2CD3: Orofaciodigital syndrome type 14 (ORPHA:434179, frequent)
- SLC32A1: Early infantile developmental and epileptic encephalopathy (ORPHA:1934, very rare)
- KNL1: microcephaly 4, primary, autosomal recessive (OMIM:604321, 4/4); Autosomal recessive primary microcephaly (ORPHA:2512, very frequent)
- FANCM: Fanconi anemia (ORPHA:84, occasional)
- NBN: Nijmegen breakage syndrome (OMIM:251260, 23/23); Nijmegen breakage syndrome (ORPHA:647, very frequent)
- NFIX: 19p13.3 microduplication syndrome (ORPHA:447980, occasional)
- SIK1: Early infantile developmental and epileptic encephalopathy (ORPHA:1934, very rare)
- PLK4: microcephaly and chorioretinopathy 2 (OMIM:616171); Autosomal recessive chorioretinopathy-microcephaly syndrome (ORPHA:2518, frequent)
- SLC25A19: Amish lethal microcephaly (ORPHA:99742, very frequent); Amish lethal microcephaly (OMIM:607196, 1/1)
- REL: 2p15p16.1 microdeletion syndrome (ORPHA:261349, frequent)
- UBE2T: Fanconi anemia (ORPHA:84, occasional)
- ZIC2: holoprosencephaly 5 (OMIM:609637, 2/30)
- PAK3: intellectual developmental disorder, X-linked 30 (OMIM:300558, 3/5)
- TRIM8: Early infantile developmental and epileptic encephalopathy (ORPHA:1934, very rare)
- UFC1: neurodevelopmental disorder with spasticity and poor growth (OMIM:618076, 1/8)
- CPT2: carnitine palmitoyl transferase II deficiency, neonatal form (OMIM:608836)
- PRUNE1: neurodevelopmental disorder with microcephaly, hypotonia, and variable brain anomalies (OMIM:617481)
- WARS1: neurodevelopmental disorder with microcephaly and speech delay, with or without brain abnormalities (OMIM:620317, 2/3); Autosomal recessive primary microcephaly (ORPHA:2512, very frequent)
- FANCI: Fanconi anemia (ORPHA:84, occasional)
- RNU4-2: neurodevelopmental disorder with hypotonia, brain anomalies, distinctive facies, and absent language (OMIM:620851, 2/50)
- B9D2: Meckel syndrome (ORPHA:564, frequent)
- GLI3: Acrocallosal syndrome (ORPHA:36, frequent)
- ERCC4: Fanconi anemia (ORPHA:84, occasional)
- FKRP: muscular dystrophy-dystroglycanopathy (congenital with brain and eye anomalies), type A1 (OMIM:236670, 1/2)
- PIGQ: Early infantile developmental and epileptic encephalopathy (ORPHA:1934, very rare)
- CACNA1E: Early infantile developmental and epileptic encephalopathy (ORPHA:1934, very rare)
- BRIP1: Fanconi anemia (ORPHA:84, occasional)
- DYNC1I2: neurodevelopmental disorder with microcephaly and structural brain anomalies (OMIM:618492)
- CPAP: Autosomal recessive primary microcephaly (ORPHA:2512, very frequent)
- KCNA1: Early infantile developmental and epileptic encephalopathy (ORPHA:1934, very rare)
- CEP152: Seckel syndrome 5 (OMIM:613823, 8/8); Autosomal recessive primary microcephaly (ORPHA:2512, very frequent)
- SETBP1: Schinzel-Giedion midface retraction syndrome (OMIM:269150)
- TSEN2: pontocerebellar hypoplasia type 2B (OMIM:612389, 1/1); Pontocerebellar hypoplasia type 2 (ORPHA:2524, frequent)
- PCNT: microcephalic osteodysplastic primordial dwarfism type II (OMIM:210720)
- KIF11: Microcephaly-chorioretinopathy-lymphedema syndrome (ORPHA:2526, occasional); microcephaly with or without chorioretinopathy, lymphedema, or impaired intellectual development (OMIM:152950)
- CENPE: microcephaly 13, primary, autosomal recessive (OMIM:616051, 2/2); Autosomal recessive primary microcephaly (ORPHA:2512, very frequent)
- STAG2: Mullegama-Klein-Martinez syndrome (OMIM:301022, 1/1)
- FANCC: Fanconi anemia (ORPHA:84, occasional)
- ASXL3: Bainbridge-Ropers syndrome (OMIM:615485, 1/1)
- MCPH1: Autosomal recessive primary microcephaly (ORPHA:2512, very frequent)
- PIGP (phosphatidylinositol glycan anchor biosynthesis class P): Early infantile developmental and epileptic encephalopathy (ORPHA:1934, very rare)
- ACER3: alkaline ceramidase 3 deficiency (OMIM:617762, 2/2)
- SCN2A: Early infantile developmental and epileptic encephalopathy (ORPHA:1934, very rare)
- ASNS (asparagine synthetase (glutamine-hydrolyzing)): congenital microcephaly - severe encephalopathy - progressive cerebral atrophy syndrome (OMIM:615574, 2/3)
- PARS2 (prolyl-tRNA synthetase 2, mitochondrial): developmental and epileptic encephalopathy, 75 (OMIM:618437)
- TMEM237: Meckel syndrome (ORPHA:564, frequent)
- RAD51C: Fanconi anemia (ORPHA:84, occasional)
- FANCF: Fanconi anemia (ORPHA:84, occasional)
- FANCB: Fanconi anemia (ORPHA:84, occasional)
- SC5D: Lathosterolosis (ORPHA:46059, frequent)
- NCAPD2: microcephaly 21, primary, autosomal recessive (OMIM:617983, 1/1)
- RBSN: congenital myelofibrosis with anemia, neutropenia, developmental delay, and ocular abnormalities (OMIM:620939, 1/3)
- SEPSECS: Pontocerebellar hypoplasia type 2 (ORPHA:2524, frequent)
- BCL11A: 2p15p16.1 microdeletion syndrome (ORPHA:261349, frequent)
- FANCG: Fanconi anemia (ORPHA:84, occasional)
- NEUROD2: Early infantile developmental and epileptic encephalopathy (ORPHA:1934, very rare)
- TTI2: intellectual developmental disorder, autosomal recessive 39 (OMIM:615541); Severe intellectual disability-short stature-behavioral abnormalities-facial dysmorphism syndrome (ORPHA:391307, occasional)
- RHOBTB2: Early infantile developmental and epileptic encephalopathy (ORPHA:1934, very rare)
- RPGRIP1L: Meckel syndrome (ORPHA:564, frequent)
- POMT2: muscular dystrophy-dystroglycanopathy (congenital with brain and eye anomalies), type A1 (OMIM:236670, 1/2)
- COPB2 (coat protein complex I subunit beta 2): Autosomal recessive primary microcephaly (ORPHA:2512, very frequent)
- TUBGCP2: pachygyria, microcephaly, developmental delay, and dysmorphic facies, with or without seizures (OMIM:618737, 1/5)
- POMT1 (protein O-mannosyltransferase 1): muscular dystrophy-dystroglycanopathy (congenital with brain and eye anomalies), type A1 (OMIM:236670, 1/2)
- TMEM231: Meckel syndrome (ORPHA:564, frequent)
- FANCL: Fanconi anemia (ORPHA:84, occasional)
- TCTN2: Meckel syndrome (ORPHA:564, frequent)
- QARS1: diffuse cerebral and cerebellar atrophy - intractable seizures - progressive microcephaly syndrome (OMIM:615760, 2/3)
- MFSD2A: Autosomal recessive primary microcephaly (ORPHA:2512, very frequent)
- BUB1: Mosaic variegated aneuploidy syndrome (ORPHA:1052, occasional)
- EXOSC5: cerebellar ataxia, brain abnormalities, and cardiac conduction defects (OMIM:619576, 1/2)
- PHGDH: Neu-Laxova syndrome 1 (OMIM:256520, 1/3)
- TCTN1: Meckel syndrome (ORPHA:564, frequent)
- CRNKL1: progressive microcephaly with simplified gyral pattern and cerebellar hypoplasia (OMIM:621436, 3/3)
- BUB3: Mosaic variegated aneuploidy syndrome (ORPHA:1052, occasional)
- GPKOW: Lethal intrauterine growth restriction-cortical malformation-congenital contractures syndrome (ORPHA:2570, frequent)
- PNKP: Early infantile developmental and epileptic encephalopathy (ORPHA:1934, very rare)
